Organism: Homo sapiens
Source: TFLink, small- and large-scale evidence (part 1 of 2)

Targets (6318):
AAAS, AAGAB, AAMP, AANAT, AAR2, AARS1, AARSD1, AATF, ABAT, ABCA2, ABCA3, ABCA7, ABCB10, ABCC1, ABCC10, ABCC4, ABCC5, ABCD1, ABCE1, ABCF1, ABCF2, ABCF3, ABHD11, ABHD13, ABHD14A-ACY1,
ABHD15, ABHD16A, ABHD17A, ABHD17B, ABHD18, ABHD4, ABHD5, ABHD8, ABI2, ABITRAM, ABL1, ABLIM2, ABLIM3, ABRAXAS2, ABT1, ACAA1, ACACA, ACACB, ACAD8, ACAD9, ACADVL, ACAP2, ACAT2, ACBD3, ACBD4,
ACBD5, ACBD6, ACKR2, ACLY, ACO1, ACO2, ACOT1, ACOT13, ACOT8, ACOX1, ACOX3, ACP2, ACP6, ACSF3, ACSL1, ACSL3, ACSL4, ACSL6, ACSS2, ACTB, ACTG1, ACTMAP, ACTN1, ACTR10, ACTR1B,
ACTR2, ACTR5, ACVR2B, ACYP2, ADAM10, ADAM11, ADAM17, ADAM22, ADAM8, ADAM9, ADAMTS10, ADAMTS17, ADAMTS19, ADAMTS7, ADAMTSL5, ADAP2, ADAR, ADAT1, ADAT2, ADAT3, ADCK1, ADCY4, ADCY9, ADD1, ADGB,
ADGRB1, ADGRB3, ADGRE3, ADGRF3, ADGRG1, ADGRG3, ADGRL1, ADGRV1, ADHFE1, ADIPOR1, ADIPOR2, ADISSP, ADM, ADNP, ADO, ADORA1, ADORA2B, ADPRHL1, ADPRS, ADRA1D, ADRA2B, ADRM1, AEN, AFF1, AFF4,
AFG1L, AFG2A, AFG2B, AFG3L2, AFMID, AGAP3, AGBL2, AGBL3, AGBL5, AGK, AGO2, AGO3, AGO4, AGPAT1, AGPAT3, AGPAT5, AGRN, AGTRAP, AHCTF1, AHCY, AHCYL1, AHCYL2, AHI1, AHNAK, AHSA1,
AHSA2P, AIDA, AIF1L, AIRIM, AK1, AK2, AK9, AKAP17A, AKAP8, AKAP8L, AKIRIN1, AKIRIN2, AKR1A1, AKR7A2, AKT1S1, AKT2, ALAD, ALAS1, ALDH1A2, ALDH2, ALDH4A1, ALDH6A1, ALDOA, ALDOC, ALG1,
ALG2, ALG5, ALKBH1, ALKBH2, ALKBH4, ALKBH5, ALKBH7, ALKBH8, ALOXE3, ALS2, ALS2CL, ALYREF, AMBP, AMD1, AMDHD1, AMDHD2, AMN1, AMOTL1, ANAPC10, ANAPC13, ANAPC15, ANAPC2, ANAPC5, ANG, ANGPTL4,
ANGPTL8, ANKEF1, ANKFY1, ANKH, ANKHD1, ANKHD1-EIF4EBP3, ANKIB1, ANKLE2, ANKMY2, ANKRD10, ANKRD11, ANKRD12, ANKRD13A, ANKRD13B, ANKRD13D, ANKRD16, ANKRD17, ANKRD23, ANKRD24, ANKRD26, ANKRD27, ANKRD31, ANKRD35, ANKRD39, ANKRD46,
ANKRD52, ANKRD63, ANKS3, ANKZF1, ANLN, ANO10, ANO3, ANO6, ANO8, ANO9, ANXA2R, ANXA4, ANXA5, ANXA7, AOC1, AOPEP, AP1AR, AP1G2, AP1S1, AP2A1, AP2A2, AP2M1, AP2S1, AP3D1, AP3M2,
AP3S1, AP4B1, AP4M1, AP5S1, AP5Z1, APBA3, APBB3, APC2, APEH, APEX1, APEX2, APLF, APOA2, APOA5, APOC2, APOE, APOO, APPBP2, APRT, APTX, AQP6, AQR, AR, ARAP1, AREL1,
ARF1, ARF3, ARFGAP1, ARFGAP2, ARFGEF2, ARFIP1, ARFIP2, ARFRP1, ARG1, ARG2, ARHGAP1, ARHGAP12, ARHGAP19, ARHGAP21, ARHGAP22, ARHGAP23, ARHGAP5, ARHGDIA, ARHGEF12, ARHGEF16, ARHGEF17, ARHGEF18, ARHGEF19, ARHGEF37, ARHGEF9,
ARID1A, ARID2, ARID3A, ARID4A, ARID4B, ARID5A, ARIH1, ARIH2, ARL14EP, ARL2, ARL2-SNX15, ARL2BP, ARL4A, ARL5B, ARL6IP1, ARL6IP4, ARL6IP6, ARL8B, ARLN, ARMC10, ARMC12, ARMC3, ARMC5, ARMC6, ARMC9,
ARMCX6, ARMH1, ARMH4, ARPC1B, ARPC3, ARPC4, ARPC4-TTLL3, ARPC5, ARPC5L, ARPP19, ARRB1, ARRB2, ARRDC2, ARRDC3, ARRDC4, ART4, ART5, ARV1, ARVCF, ASAH1, ASAH2B, ASAP1, ASB1, ASB3, ASB6,
ASB7, ASB8, ASCC3, ASF1B, ASH1L, ASL, ASPH, ASPSCR1, ASTL, ASXL1, ATAD2, ATAD2B, ATAD3A, ATAD3B, ATF1, ATF2, ATF3, ATF4, ATF6, ATF6B, ATF7, ATF7-NPFF, ATG10, ATG101, ATG14,
ATG16L2, ATG2A, ATG3, ATG4A, ATG4C, ATG4D, ATG5, ATG7, ATG9A, ATL1, ATL2, ATL3, ATM, ATP11A, ATP13A1, ATP13A4, ATP1A3, ATP2B1, ATP2B4, ATP5F1B, ATP5F1D, ATP5F1E, ATP5IF1, ATP5MC1, ATP5ME,
ATP5MF, ATP5MF-PTCD1, ATP5MG, ATP5MGL, ATP5PB, ATP5PD, ATP5PF, ATP5PO, ATP6AP1, ATP6AP2, ATP6V0A1, ATP6V0B, ATP6V0C, ATP6V0D1, ATP6V0E1, ATP6V0E2, ATP6V1A, ATP6V1C1, ATP6V1E1, ATP6V1F, ATP6V1G1, ATP6V1G2, ATP6V1G2-DDX39B, ATP6V1H, ATP8A1,
ATP9B, ATPAF2, ATPSCKMT, ATR, ATRIP, ATXN1L, ATXN2, ATXN2L, ATXN7L1, AUP1, AURKA, AURKAIP1, AVL9, AXIN1, AZI2, AZIN1, AZIN2, AZU1, B2M, B3GALNT2, B3GALT4, B3GALT6, B3GAT3, B3GNT2, B3GNT4,
B4GALNT1, B4GALT7, B4GAT1, B9D1, B9D2, BABAM1, BACH1, BAD, BAG2, BAG3, BAG5, BAG6, BAHCC1, BAHD1, BAIAP2, BAIAP2L1, BANF1, BANP, BAP1, BAP18, BARHL1, BAX, BAZ1B, BAZ2A, BAZ2B,
BBC3, BBLN, BBOF1, BBS1, BBS10, BBS12, BBS4, BBS9, BBX, BCAP29, BCAP31, BCAR3, BCAS3, BCAT2, BCCIP, BCKDK, BCL2L1, BCL2L12, BCL2L13, BCL6, BCL7B, BCL7C, BCL9L, BCR, BDP1,
BECN1, BET1, BET1L, BFSP1, BHLHE40, BICD2, BICDL1, BICRA, BICRAL, BID, BIRC2, BIRC5, BIRC6, BIVM, BIVM-ERCC5, BKGD, BLM, BLNK, BLOC1S1, BLOC1S3, BLOC1S4, BLOC1S5, BLOC1S5-TXNDC5, BLOC1S6, BLTP1,
BLTP3A, BLVRA, BLVRB, BLZF1, BMAL1, BMF, BMP8A, BMP8B, BMS1, BNIP2, BNIP3, BNIP3L, BOD1, BOD1L1, BOLA1, BOLA3, BOP1, BORCS6, BORCS7-ASMT, BORCS8, BPHL, BPTF, BRAF, BRAT1, BRCA1,
BRCA2, BRD2, BRD3, BRD3OS, BRD9, BRF1, BRF2, BRI3, BRIX1, BRK1, BRME1, BRMS1, BRMS1L, BROX, BRPF1, BRPF3, BRSK1, BRWD1, BSCL2, BSDC1, BSG, BSND, BTBD10, BTBD19, BTBD3,
BTF3, BTF3L4, BTG1, BTK, BTN2A2, BTRC, BUB1B, BUB3, BUD13, BUD31, BYSL, BZW1, BZW2, C10orf143, C11orf24, C11orf68, C11orf71, C11orf98, C12orf43, C12orf76, C14orf119, C14orf93, C15orf40, C15orf61, C16orf46,
C16orf86, C16orf95, C17orf75, C18orf21, C19orf12, C19orf25, C19orf33, C19orf44, C19orf47, C19orf48P, C19orf73, C19orf81, C19orf84, C1GALT1C1, C1orf116, C1orf159, C1orf174, C1orf232, C1orf35, C1orf50, C1orf74, C1QBP, C1QC, C1QL1, C1QL4,
C1QTNF6, C1RL, C1S, C2, C20orf204, C21orf58, C21orf91, C22orf23, C22orf39, C22orf46P, C2CD2, C2CD3, C2CD4A, C2CD5, C2orf15, C2orf76, C2orf81, C2orf92, C3, C3orf38, C4orf46, C5AR1, C5orf22, C5orf34, C6orf47,
C6orf52, C6orf62, C6orf89, C7orf57, C8G, C8orf44, C8orf58, C8orf76, C8orf82, C9orf85, CA11, CA5A, CA9, CAB39, CAB39L, CABIN1, CABLES2, CACNA1S, CACNB3, CACNG7, CACTIN, CACUL1, CACYBP, CAGE1, CALB2,
CALCOCO1, CALCOCO2, CALD1, CALM1, CALM2, CALM3, CALR, CALR3, CALU, CAMK2D, CAMK2G, CAMKMT, CAMLG, CAMTA1, CAMTA2, CAND1, CAND2, CANT1, CANX, CAP1, CAPG, CAPN10, CAPN11, CAPN15, CAPNS1,
CAPRIN1, CAPRIN2, CAPZA1, CAPZA2, CARD10, CARD19, CARM1, CARMIL2, CARNMT1, CARS1, CARS2, CASKIN2, CASP2, CASP6, CASP7, CASP9, CASTOR3P, CASZ1, CATSPERD, CATSPERG, CAV1, CBFA2T2, CBFA2T3, CBLL1, CBLN1,
CBLN3, CBR4, CBX1, CBX2, CBX3, CBX4, CBX6, CBX8, CBY1, CC2D1A, CC2D1B, CCAR1, CCAR2, CCDC102A, CCDC107, CCDC116, CCDC117, CCDC12, CCDC124, CCDC126, CCDC14, CCDC142, CCDC146, CCDC148, CCDC15,
CCDC150, CCDC157, CCDC159, CCDC163, CCDC167, CCDC171, CCDC174, CCDC175, CCDC18, CCDC191, CCDC192, CCDC25, CCDC28A-AS1, CCDC32, CCDC34, CCDC38, CCDC40, CCDC42, CCDC43, CCDC57, CCDC6, CCDC66, CCDC7, CCDC71, CCDC8,
CCDC85B, CCDC85C, CCDC87, CCDC88A, CCDC88B, CCDC9, CCDC90B, CCDC91, CCDC92, CCDC97, CCHCR1, CCL24, CCNA1, CCNB1, CCND3, CCNE1, CCNE2, CCNF, CCNG1, CCNG2, CCNL1, CCNL2, CCNT1, CCNT2, CCNYL1,
CCP110, CCPG1, CCS, CCSER2, CCT2, CCT3, CCT4, CCT5, CCT6A, CCT7, CCT8, CCZ1, CCZ1B, CD164, CD22, CD2BP2, CD37, CD3D, CD3G, CD44, CD46, CD55, CD58, CD72, CD79B,
CDC123, CDC14A, CDC16, CDC20, CDC25A, CDC25C, CDC26, CDC27, CDC34, CDC37, CDC40, CDC42, CDC42BPG, CDC42EP4, CDC42SE1, CDC45, CDC6, CDCA3, CDCA4, CDCA7L, CDCA8, CDH15, CDHR3, CDIP1, CDIPT,
CDK11B, CDK12, CDK13, CDK16, CDK20, CDK2AP1, CDK2AP2, CDK4, CDK5, CDK5RAP1, CDK5RAP3, CDK7, CDK8, CDK9, CDKL3, CDKN1A, CDKN1C, CDKN2C, CDKN2D, CDON, CDR2, CDR2L, CDS1, CDS2, CDT1,
CEACAM19, CEACAM5, CEACAM7, CEACAM8, CEBPA, CEBPD, CELA2B, CELF1, CELF3, CELF5, CELSR3, CEMP1, CENATAC, CENPA, CENPBD1P, CENPE, CENPH, CENPI, CENPK, CENPL, CENPN, CENPO, CENPP, CENPQ, CENPS,
CENPS-CORT, CENPT, CENPU, CENPX, CEP104, CEP112, CEP131, CEP135, CEP152, CEP162, CEP170, CEP19, CEP192, CEP20, CEP290, CEP350, CEP41, CEP55, CEP57, CEP63, CEP68, CEP70, CEP78, CEP83, CEP85,
CEP89, CEP95, CERK, CERS2, CERS5, CES2, CETN2, CETN3, CETP, CFAP119, CFAP144, CFAP184, CFAP20, CFAP221, CFAP263, CFAP276, CFAP298, CFAP298-TCP10L, CFAP36, CFAP410, CFAP418, CFAP43, CFAP46, CFAP53, CFAP54,
CFAP58, CFAP61, CFAP65, CFAP68, CFAP69, CFAP70, CFAP74, CFAP77, CFAP96, CFAP97, CFAP97D1, CFAP99, CFDP1, CFL1, CGB1, CGB2, CGGBP1, CHAF1A, CHCHD1, CHCHD2, CHCHD3, CHCHD4, CHCHD5, CHCHD6, CHCHD7,
CHCT1, CHD1, CHD1L, CHD2, CHD4, CHD6, CHD9, CHEK1, CHEK2, CHERP, CHFR, CHIC1, CHID1, CHLSN, CHMP1A, CHMP1B, CHMP2A, CHMP2B, CHMP4A, CHMP4B, CHP1, CHPF, CHPF2, CHRAC1, CHST11,
CHST15, CHTF8, CHURC1, CHURC1-FNTB, CIAO1, CIAO2A, CIAO2B, CIAPIN1, CIART, CIB1, CIB2, CIC, CIMIP5, CINP, CIPC, CIRBP, CISD1, CISD3, CITED2, CITED4, CIZ1, CKAP5, CKS1B, CKS2, CLCC1,
CLCN2, CLCN3, CLCN6, CLCN7, CLDN12, CLDN23, CLDN6, CLDND1, CLDND2, CLEC16A, CLEC4C, CLHC1, CLIC1, CLIC4, CLIP2, CLK1, CLK2, CLK3, CLN3, CLN8, CLNS1A, CLP1, CLPB, CLPP, CLPTM1L,
CLPX, CLSTN1, CLTB, CLTC, CLTCL1, CLUH, CMBL, CMC2, CMPK2, CMTM3, CMTM4, CMTR1, CNBD2, CNBP, CNDP2, CNGA4, CNIH1, CNIH2, CNIH4, CNN3, CNNM2, CNOT1, CNOT10, CNOT12, CNOT2,
CNOT4, CNOT6, CNOT8, CNOT9, CNP, CNPPD1, CNPY2, CNPY3, CNST, CNTD1, CNTRL, COA1, COA3, COA4, COA5, COA7, COA8, COG2, COG3, COG4, COIL, COL16A1, COL18A1, COL27A1, COL2A1,
COMMD1, COMMD2, COMMD3, COMMD3-BMI1, COMMD4, COMMD6, COMMD7, COMMD8, COMMD9, COMT, COMTD1, COPA, COPB2, COPE, COPG1, COPS2, COPS5, COPS6, COPS7B, COPS9, COQ10A, COQ10B, COQ3, COQ4, COQ5,
COQ6, COQ7, COQ8A, COQ9, CORO1A, CORO1B, CORO1C, CORO2A, CORO6, CORO7, CORO7-PAM16, COTL1, COX11, COX14, COX15, COX16, COX17, COX19, COX20, COX5A, COX6A1, COX7C, COXFA4, COXFA4L2, COXFA4L3,
CPAP, CPE, CPEB2, CPEB3, CPEB4, CPLANE2, CPLX2, CPNE1, CPNE5, CPNE7, CPSF1, CPSF2, CPSF4, CPSF7, CPT1B, CPT1C, CPTP, CRADD, CRAMP1, CRB2, CRB3, CRBN, CREB3, CREB3L3, CREB3L4,
CREBBP, CREBL2, CREBRF, CREG1, CRELD1, CRIPAK, CRISPLD2, CRKL, CRLF3, CRNKL1, CRTC2, CRY1, CRYBB1, CRYBG3, CRYZL1, CSAD, CSAG1, CSF2RA, CSF3R, CSKMT, CSNK1A1, CSNK1D, CSNK1G1, CSNK1G2, CSNK2A1,
CSNK2B, CSPP1, CSRNP1, CSRNP2, CSTB, CSTF1, CSTF2T, CSTPP1, CTC1, CTCF, CTDP1, CTDSP1, CTDSPL, CTNNA1, CTNNA2, CTNNAL1, CTNNB1, CTNNBIP1, CTNND1, CTNS, CTPS1, CTR9, CTSA, CTSZ, CTU1,
CTU2, CUEDC2, CUL2, CUL5, CUL9, CUTA, CWC15, CWC22, CWC25, CWC27, CXADR, CXCL12, CXorf38, CXorf58, CXXC5, CYB561D1, CYB5A, CYB5B, CYB5D1, CYB5R4, CYBA, CYBC1, CYBRD1, CYC1, CYCS,
CYP1A2, CYP20A1, CYP24A1, CYP2R1, CYP46A1, CYP4B1, CYP4F2, CYP51A1, CYP8B1, CYREN, CYSRT1, CYSTM1, CYTH2, CYTH3, CZIB, D2HGDH, DAD1, DAG1, DAGLA, DAGLB, DALRD3, DAP, DAP3, DARS1, DAXX,
DAZAP1, DAZAP2, DBF4, DBI, DBNL, DBP, DBT, DCAF1, DCAF12, DCAF13, DCAF15, DCAF17, DCAF6, DCAF7, DCAF8, DCAKD, DCBLD2, DCDC2, DCK, DCLRE1B, DCLRE1C, DCP1A, DCP2, DCPH1, DCTN2,
DCTN4, DCTN5, DCTN6, DCTPP1, DCUN1D3, DCUN1D4, DCUN1D5, DCXR, DDA1, DDAH2, DDB1, DDI2, DDIAS, DDIT3, DDIT4, DDOST, DDR1, DDX1, DDX11, DDX18, DDX19B, DDX21, DDX23, DDX39A, DDX39B,
DDX42, DDX46, DDX47, DDX49, DDX5, DDX51, DDX54, DDX55, DDX59, DDX6, DEAF1, DEDD2, DEF8, DEK, DELE1, DENND10, DENND1A, DENND2B, DENND4A, DENND4B, DENND5A, DENND6A, DENND6B, DENR, DEPDC1,
DEPDC1B, DEPDC5, DEPDC7, DEPP1, DERL1, DERL3, DERPC, DESI2, DEXI, DFFA, DFFB, DGAT1, DGAT2, DGCR2, DGCR6L, DGCR8, DGKD, DGKQ, DGUOK, DHCR24, DHCR7, DHDDS, DHPS, DHRS13, DHRS3,
DHRS4, DHRSX, DHX29, DHX32, DHX33, DHX34, DHX35, DHX40, DHX57, DHX58, DHX8, DHX9, DIABLO, DIAPH1, DIAPH3, DIDO1, DIO1, DIP2A, DIP2B, DIPK2A, DISP3, DKKL1, DLAT, DLD, DLG2,
DLG4, DLL1, DLST, DLX1, DLX2, DMAP1, DMTF1, DMWD, DNAAF1, DNAAF10, DNAAF11, DNAAF2, DNAAF3, DNAAF4, DNAAF5, DNAAF8, DNAH2, DNAI1, DNAI4, DNAI7, DNAJA1, DNAJA2, DNAJA3, DNAJB1, DNAJB11,
DNAJB12, DNAJB5, DNAJB9, DNAJC1, DNAJC10, DNAJC11, DNAJC14, DNAJC16, DNAJC17, DNAJC19, DNAJC2, DNAJC27, DNAJC28, DNAJC3, DNAJC5, DNAJC6, DNAJC8, DNASE1, DNASE1L2, DNASE2, DNLZ, DNM1, DNM1L, DNM2, DNMBP,
DNMT1, DNPH1, DNTTIP1, DOC2B, DOCK4, DOCK6, DOCK9, DOHH, DOK7, DOLK, DOLPP1, DONSON, DOP1B, DOT1L, DPCD, DPEP2, DPF1, DPH1, DPH2, DPH3, DPH6, DPH7, DPM1, DPM3, DPP3,
DPP7, DPP8, DPP9, DPY19L3, DPY19L4, DPYSL2, DRAM1, DRAM2, DRAP1, DRC3, DRC4, DRC7, DRC9, DRG2, DROSHA, DSCR4, DSCR8, DSE, DSN1, DSTN, DSTYK, DTD1, DTL, DTWD1, DTYMK,
DUS1L, DUS3L, DUSP1, DUSP13B, DUSP14, DUSP18, DUSP2, DUSP23, DUSP3, DUSP6, DUT, DVL2, DXO, DYNC1I2, DYNC1LI1, DYNC1LI2, DYNC2H1, DYNC2I1, DYNC2I2, DYNC2LI1, DYNLL1, DYNLL2, DYNLRB2, DYNLT1, DYNLT2,
DYNLT2B, DYNLT4, DYRK1A, DYRK1B, DYRK3, DZIP1, DZIP1L, E2F1, E2F3, E2F6, E4F1, EAF1, EAPP, EARS2, EBAG9, EBP, EBPL, ECE1, ECH1, ECHDC1, ECHDC2, ECSIT, EDC4, EDEM3, EDN2,
EEA1, EED, EEF1A1, EEF1AKMT4-ECE2, EEF1D, EEF1G, EEF2, EEF2KMT, EEFSEC, EEIG1, EEPD1, EFCAB10, EFCAB12, EFCAB13, EFCAB14, EFCAB6, EFCAB7, EFEMP2, EFHB, EFHC1, EFHD2, EFL1, EFNA3, EFNA4, EFNB2,
EFTUD2, EGLN1, EGLN2, EGR1, EGR3, EHBP1L1, EHD1, EHHADH, EHMT1, EHMT2, EI24, EIF1, EIF1AD, EIF1B, EIF2A, EIF2AK1, EIF2AK3, EIF2B1, EIF2B2, EIF2B3, EIF2B4, EIF2B5, EIF2D, EIF2S2, EIF3A,
EIF3B, EIF3G, EIF3H, EIF3J, EIF3K, EIF3M, EIF4A1, EIF4A3, EIF4B, EIF4EBP1, EIF4EBP3, EIF4G1, EIF4H, EIF5A2, EIF5B, EIF6, EIPR1, ELANE, ELAPOR1, ELAPOR2, ELAVL1, ELAVL3, ELF2, ELK3, ELK4,
ELL, ELMOD2, ELMOD3, ELN, ELOB, ELOC, ELOVL1, ELOVL5, ELOVL6, ELP1, ELP2, ELP6, EMC1, EMC10, EMC2, EMC3, EMC4, EMC6, EMC8, EMD, EME1, EME2, EMG1, EML1, EML4,
EML6, EMSY, ENC1, ENDOG, ENGASE, ENKD1, ENO1, ENOPH1, ENOSF1, ENOX2, ENPP3, ENSA, ENTPD5, ENTR1, ENTREP3, ENY2, EOLA2, EP400, EP400P1, EPB41, EPC1, EPG5, EPHB3, EPHB4, EPM2AIP1,
EPN1, EPOR, EPPK1, ERAL1, ERAP1, ERBIN, ERCC1, ERCC2, ERCC4, ERCC6L2, ERFL, ERG28, ERI1, ERI2, ERI3, ERLEC1, ERLIN2, ERLN, ERMARD, ERMN, ERO1B, ERP29, ERP44, ERVK3-1, ESCO1,
ESF1, ESPL1, ESPN, ESR2, ESRRA, ESS2, ESYT1, ESYT2, ETFA, ETFB, ETFDH, ETFRF1, ETNK1, ETNK2, ETV2, ETV3, ETV4, ETV6, EVI5L, EWSR1, EXD1, EXD3, EXO1, EXOC2, EXOC3L4,
EXOC4, EXOC6B, EXOC7, EXOC8, EXOG, EXOSC1, EXOSC3, EXOSC4, EXOSC6, EXOSC7, EXOSC8, EYA3, EZH2, EZR, F11R, FA2H, FAAP20, FAAP24, FABP1, FABP6, FABP9, FADS1, FADS2, FAF1, FAHD1,
FAHD2A, FAM110A, FAM111A, FAM114A2, FAM117A, FAM117B, FAM120A, FAM120B, FAM131A, FAM133B, FAM13A, FAM149B1, FAM151B, FAM156A, FAM161A, FAM163A, FAM168A, FAM168B, FAM171A1, FAM174C, FAM187A, FAM193A, FAM193B, FAM199X, FAM20B,
FAM216A, FAM219A, FAM220A, FAM221B, FAM222A, FAM227A, FAM227B, FAM228B, FAM229B, FAM234A, FAM3A, FAM3C, FAM43A, FAM47E, FAM53A, FAM53C, FAM76A, FAM76B, FAM78A, FAM89A, FAM89B, FAM8A1, FANCB, FANCC, FANCD2,
FANCE, FANCG, FANCI, FANCM, FANK1, FARP2, FARSA, FAS, FASN, FASTK, FASTKD1, FASTKD5, FBF1, FBH1, FBRS, FBXL12, FBXL13, FBXL14, FBXL17, FBXL19, FBXL2, FBXL5, FBXL9P, FBXO15, FBXO2,
FBXO22, FBXO24, FBXO25, FBXO3, FBXO30, FBXO31, FBXO33, FBXO36, FBXO38, FBXO4, FBXO42, FBXO44, FBXO45, FBXO46, FBXO48, FBXO6, FBXW11, FBXW2, FBXW5, FBXW7, FBXW9, FCF1, FCHO1, FCHO2, FCHSD2,
FCRLA, FDFT1, FDPS, FDX2, FDXR, FEM1A, FEN1, FERMT3, FGD4, FGD6, FGF18, FGF21, FGF22, FGFR3, FGFR4, FHIP1A, FHIP1B, FHIT, FHL3, FIBCD1, FIBP, FIG4, FIMP1, FIRRM, FITM2,
FIZ1, FKBP14, FKBP15, FKBP3, FKBP4, FKBPL, FLAD1, FLCN, FLII, FLNC, FLOT1, FLT3LG, FLVCR1, FLYWCH2, FMC1, FMNL2, FMOD, FMR1, FN3K, FNBP1, FNDC3A, FNDC4, FNDC8, FNIP1, FOLR3,
FOS, FOSB, FOSL1, FOXA1, FOXA2, FOXA3, FOXH1, FOXJ1, FOXJ3, FOXK2, FOXL1, FOXM1, FOXN2, FOXO3, FOXO4, FOXO6, FOXP4, FOXRED1, FRA10AC1, FRAT1, FRAT2, FRG1, FRMD6, FRMD8, FRS2,
FRS3, FSAF1, FSCN1, FSD1, FSD1L, FSIP1, FTH1, FTL, FTO, FTSJ1, FUBP1, FUBP3, FUCA1, FUCA2, FUS, FUT1, FUT4, FUZ, FXR2, FXYD5, FXYD7, FYCO1, FYRD1, FYTTD1, FZD1,
FZD4, FZD5, FZD7, FZD8, FZD9, FZR1, G3BP1, G3BP2, G6PC3, G6PD, GAA, GABARAP, GABARAPL1, GABBR1, GABPA, GABPB2, GADD45B, GADD45GIP1, GAK, GALE, GALK2, GALM, GALNS, GALNT10, GALNT11,
GALNT13, GALNT4, GALT, GAMT, GAN, GANAB, GANC, GAPDH, GAPVD1, GAR1, GAS2L1, GAS2L3, GAST, GATA5, GATAD1, GATAD2A, GATB, GATC, GATD1, GATM, GBA1, GBGT1, GCAT, GCC2, GCDH,
GCH1, GCHFR, GCKR, GCLM, GCN1, GCNT3, GCSH, GDAP1, GDE1, GDF15, GDF6, GDF9, GDI2, GDPD5, GEMIN5, GEMIN6, GEMIN7, GEMIN8, GET1, GET3, GET4, GFER, GFI1B, GFM1, GFM2,
GFOD2, GFPT1, GFUS, GFY, GGA1, GGA2, GGA3, GGCT, GGCX, GGH, GGN, GGT7, GHDC, GID4, GID8, GIGYF2, GIN1, GINS4, GIPC1, GIPC2, GIPR, GIT1, GIT2, GJC2, GK,
GLA, GLB1, GLB1L, GLB1L2, GLCE, GLG1, GLI1, GLI4, GLIPR2, GLIS2, GLO1, GLRA1, GLRX5, GLT8D1, GLT8D2, GLUD1, GLUL, GLYCTK, GLYR1, GMCL1, GMEB2, GMFB, GMIP, GMNN, GMPPA,
GMPPB, GMPR, GMPR2, GNA11, GNA12, GNA13, GNAS, GNAT3, GNAZ, GNB1, GNB1L, GNB2, GNE, GNG12, GNG3, GNL1, GNL3, GNPAT, GNPDA1, GNPTG, GNS, GOLGA1, GOLGA2, GOLGA3, GOLGA7B,
GOLGB1, GOLPH3, GOLPH3L, GON7, GOSR1, GOSR2, GOT2, GP1BB, GPAM, GPANK1, GPATCH11, GPATCH2, GPATCH8, GPBP1, GPC1, GPC2, GPCPD1, GPHN, GPI, GPKOW, GPN2, GPN3, GPR108, GPR137, GPR137C,
GPR21, GPR3, GPR35, GPR88, GPRC5C, GPS1, GPSM1, GPSM3, GPT2, GPX4, GPX5, GRB7, GREB1, GRHL2, GRIFIN, GRIPAP1, GRK2, GRK4, GRK6, GRN, GRPEL1, GRPEL2, GRWD1, GSDMA, GSDMD,
GSK3A, GSK3B, GSKIP, GSPT1, GSS, GSTCD, GSTP1, GSTZ1, GTF2A1, GTF2A2, GTF2E1, GTF2E2, GTF2F1, GTF2H1, GTF2H3, GTF2H4, GTF2H5, GTF2I, GTF3C1, GTF3C2, GTF3C3, GTPBP1, GTPBP2, GTPBP3, GTPBP6,
GTSE1, GTSF1, GUCD1, GUF1, GUK1, GUSB, GVQW3, GXYLT1, GXYLT2, GYS1, GZF1, H1-0, H1-10, H2AC1, H2AC11, H2AC20, H2AC4, H2AJ, H2AZ2, H2BC1, H2BC15, H2BC17, H2BC21, H2BC26, H2BC4,
H3-3A, H3C1, H4C1, H6PD, HAAO, HABP4, HACD2, HACL2, HADHA, HAGH, HAP1, HAPSTR1, HARS2, HAT1, HAUS2, HAUS3, HAUS5, HAUS8, HAX1, HBEGF, HBP1, HBQ1, HBS1L, HCFC1, HCFC1R1,
HCFC2, HCN3, HDAC1, HDAC2, HDAC3, HDAC4, HDAC5, HDAC6, HDAC7, HDDC3, HDGF, HDGFL2, HDIP1, HECA, HECTD1, HECTD3, HECTD4, HEG1, HELB, HELQ, HEMK1, HERC1, HERC3, HERC6, HES1,
HES4, HES5, HES6, HES7, HEXA, HEXB, HEXIM1, HEXIM2, HGH1, HIBADH, HID1, HIF1A, HIGD1A, HIKESHI, HILPDA, HINT2, HINT3, HIP1, HIPK1, HIRA, HIVEP1, HJV, HK2, HLA-C, HLA-DMA,
HLCS, HLF, HM13, HMBOX1, HMBS, HMG20B, HMGA1, HMGA2, HMGB1, HMGB2, HMGCL, HMGCR, HMGCS1, HMGN2, HMGN4, HMGXB3, HMOX1, HMOX2, HMX3, HNF4A, HNRNPA0, HNRNPA3, HNRNPAB, HNRNPC, HNRNPCL1,
HNRNPD, HNRNPDL, HNRNPH1, HNRNPH2, HNRNPK, HNRNPL, HNRNPR, HNRNPUL2, HNRNPUL2-BSCL2, HOMER1, HOMEZ, HOXA2, HOXA5, HOXB9, HOXC10, HOXC5, HOXD10, HOXD12, HP1BP3, HPCAL1, HPS1, HPS3, HPS4, HPS5, HPS6,
HRAS, HRC, HRCT1, HS1BP3, HSBP1, HSCB, HSD11B1L, HSD17B10, HSD17B12, HSD17B14, HSD17B6, HSD17B7, HSD17B8, HSDL1, HSDL2, HSF1, HSF2BP, HSP90AA1, HSP90AB1, HSP90B1, HSPA13, HSPA1A, HSPA1B, HSPA1L, HSPA4,
HSPA5, HSPA6, HSPA9, HSPB1, HSPB6, HSPB9, HSPBAP1, HSPBP1, HSPE1, HSPE1-MOB4, HSPH1, HTR5A, HTRA2, HTT, HUS1, HUWE1, HYAL1, HYAL2, HYAL3, HYCC1, HYI, IARS1, IBA57, IBTK, ICA1L,
ICAM1, ICE2, ICMT, ID1, ID2, IDE, IDH1, IDH2, IDH3A, IDH3B, IDI1, IER2, IER5, IER5L, IFFO1, IFFO2, IFITM3, IFRD1, IFRD2, IFT122, IFT140, IFT172, IFT20, IFT22, IFT25,
IFT38, IFT52, IFT54, IFT56, IFT57, IFT70A, IFT70B, IFT74, IFT81, IGF1R, IGF2R, IGFBP1, IGHMBP2, IGHV3-35, IGLJ6, IGLJ7, IGLV1-40, IGLV1-47, IGLV11-55, IGLV3-10, IGLV3-21, IGLV3-22, IGLV4-69, IGLV6-57, IGLV9-49,
IGSF23, IGSF9, IKBKB, IKBKG, IL10RA, IL10RB, IL17D, IL17RC, IL21R, IL23A, IL2RB, IL4, IL40, IL4I1, IL5, IL5RA, IL6R, ILF2, ILF3, ILKAP, ILRUN, IMP3, IMP4, IMPACT, IMPDH1,
IMPDH2, INAFM1, INAVA, INCENP, ING1, ING2, ING3, ING4, ING5, INHBE, INIP, INKA2, INO80, INO80B, INO80B-WBP1, INO80E, INPP4A, INPP5B, INPP5F, INSIG1, INSIG2, INSRR, INTS1, INTS10, INTS11,
INTS12, INTS14, INTS15, INTS3, INTS4, INTS5, INTS6, INTS9, INTU, INVS, IP6K1, IPMK, IPO11, IPO13, IPO4, IPO7, IPO9, IPPK, IQANK1, IQCC, IQCE, IQCH, IQCK, IQCN, IQGAP3,
IQSEC1, IRAK1, IRAK2, IRF1, IRF2BP1, IRF3, IRF6, IRF9, IRGQ, IRS2, IRX5, ISCA2, ISG15, ISG20, ISG20L2, ISLR2, ISOC1, IST1, ISY1, ISYNA1, ITCH, ITFG2, ITGA3, ITGA5, ITGA7,
ITGB2, ITGB3BP, ITIH1, ITPKC, ITPR1, ITSN1, IVNS1ABP, IZUMO1, IZUMO4, JADE1, JAG1, JAM3, JARID2, JKAMP, JMJD4, JMJD6, JMJD8, JMY, JOSD1, JOSD2, JPT2, JRK, JSRP1, JTB, JUN,
JUNB, JUND, JUP, KANK2, KANK3, KANSL1, KANSL2, KANSL3, KARS1, KAT14, KAT2A, KAT5, KAT6A, KAT6B, KAT7, KAT8, KATNB1, KATNBL1, KATNIP, KBTBD13, KBTBD4, KBTBD6, KBTBD7, KBTBD8, KCNAB2,
KCNC3, KCNC4, KCNG3, KCNH1, KCNH2, KCNH7, KCNJ16, KCNJ6, KCNK5, KCNK6, KCNQ2, KCNQ4, KCNT1, KCTD10, KCTD13, KCTD15, KCTD18, KCTD2, KCTD20, KCTD21, KCTD5, KCTD7, KDELR1, KDELR2, KDM1A,
KDM3B, KDM4B, KDM4C, KDM4D, KDM5A, KDM5C, KDM6A, KDM6B, KDM7A, KDM8, KEAP1, KHDC4, KHDRBS1, KHK, KHSRP, KIAA0232, KIAA0319, KIAA0513, KIAA0753, KIAA0825, KIAA1143, KIAA1191, KIAA1328, KIAA1671, KIAA1958,
KIAA2013, KIF14, KIF15, KIF16B, KIF18A, KIF18B, KIF1B, KIF22, KIF23, KIF27, KIF2A, KIF2C, KIF3B, KIF3C, KIF4A, KIF6, KIF9, KIFBP, KIFC1, KIFC2, KIFC3, KIN, KLC4, KLF10, KLF11,
KLF13, KLF16, KLF6, KLF7, KLHDC10, KLHDC3, KLHDC4, KLHL11, KLHL12, KLHL18, KLHL22, KLHL24, KLHL26, KLHL27, KLHL28, KLHL36, KLHL4, KLHL7, KLK13, KLK8, KLRG1, KMT2A, KMT2B, KMT2D, KMT2E,
KMT5A, KMT5C, KNCN, KNL1, KNOP1, KNTC1, KPNB1, KRCC1, KRIT1, KRR1, KRT13, KRT19, KRT8, KRTAP10-5, KRTCAP2, KSR1, KYAT3, L3HYPDH, L3MBTL2, LACTB2, LAGE3, LAMA5, LAMB2, LAMP1, LAMTOR1,
LAMTOR2, LAMTOR3, LAMTOR4, LAPTM4A, LARP1, LARP1B, LARP4, LARP4B, LARP7, LARS1, LARS2, LAS1L, LASP1, LATS1, LATS2, LBHD1, LBR, LBX2, LCA5L, LCE2A, LCMT1, LCN2, LCNL1, LCORL, LCP1,
LCTL, LDAH, LDB1, LDHB, LDLR, LDLRAP1, LEMD2, LEMD3, LENG1, LETM1, LETMD1, LGALS3BP, LGALS8, LGALSL, LGMN, LGR4, LHPP, LHX3, LIAT1, LIG1, LIG4, LIMD1, LIME1, LIMK2, LIMS1,
LIN28A, LIN37, LIN52, LIN54, LINC03040, LINGO1, LINS1, LIPG, LIPT1, LLGL1, LLGL2, LMAN2, LMAN2L, LMBR1, LMBRD1, LMBRD2, LMF2, LMLN, LMNA, LMNB2, LMNTD2, LMO4, LMTK2, LMTK3, LNP1,
LNPK, LOC102723971, LOC112694756, LOC402624, LONP1, LONRF1, LPAR2, LPCAT1, LPCAT3, LPCAT4, LPIN1, LPP, LPXN, LRATD2, LRBA, LRCH4, LRFN4, LRGUK, LRIF1, LRIG2, LRP1, LRP11, LRP12, LRP2, LRP3,
LRPAP1, LRPPRC, LRRC14, LRRC15, LRRC23, LRRC24, LRRC27, LRRC32, LRRC37A3, LRRC37B, LRRC40, LRRC41, LRRC45, LRRC46, LRRC47, LRRC49, LRRC56, LRRC57, LRRC58, LRRC59, LRRC71, LRRC73, LRRC74B, LRRC8A, LRRC8B,
LRRC9, LRRFIP2, LRRK1, LRSAM1, LRTOMT, LRWD1, LSG1, LSM10, LSM11, LSM14A, LSM14B, LSM2, LSM4, LSM5, LSM7, LSR, LSS, LTAP1, LTBP2, LTBR, LTN1, LTO1, LUC7L, LUC7L2, LUC7L3,
LURAP1, LY6G5C, LYL1, LYN, LYPD2, LYPLA1, LYPLA2, LYRM1, LYRM2, LYSMD1, LZIC, LZTFL1, LZTR1, LZTS2, M6PR, MACC1, MACO1, MACROD1, MACROD2, MAD2L1BP, MADCAM1, MADD, MAF, MAF1, MAFA,
MAFG, MAFK, MAGEA12, MAGED1, MAMDC4, MAML1, MAMSTR, MAN1B1, MAN2A1, MAN2A2, MAN2B2, MAN2C1, MANBAL, MANF, MAOA, MAP1A, MAP1B, MAP1LC3B, MAP1LC3B2, MAP1S, MAP2K1, MAP2K2, MAP2K3, MAP2K5, MAP2K7,
MAP3K10, MAP3K11, MAP3K12, MAP3K14, MAP3K19, MAP3K3, MAP3K5, MAP3K7CL, MAP4, MAP4K1, MAP4K3, MAP4K5, MAP7D1, MAPK1, MAPK11, MAPK14, MAPK1IP1L, MAPK3, MAPK6, MAPK7, MAPK8IP2, MAPK8IP3, MAPKAP1, MAPKAPK5, MAPKBP1,
MAPRE1, MAPRE2, MAPRE3, MAPT, MARCHF2, MARCHF3, MARCHF5, MARCHF7, MARCHF8, MARCHF9, MARF1, MARK3, MARK4, MAST1, MASTL, MAT2A, MATCAP1, MATN1, MATR3, MAU2, MAX, MAZ, MBD3, MBD3L1, MBD4,
MBD5, MBD6, MBLAC1, MBOAT2, MBOAT7, MBTD1, MBTPS1, MC1R, MCEE, MCF2L2, MCFD2, MCIDAS, MCM10, MCM3, MCM3AP, MCM4, MCM6, MCM7, MCMBP, MCOLN1, MCRIP1, MCRIP2, MCRS1, MDFIC, MDH1,
MDH2, MDK, MDM2, MDN1, MDS2, ME1, MEA1, MEAK7, MECR, MED11, MED13, MED14, MED15, MED16, MED19, MED20, MED22, MED23, MED24, MED25, MED28, MED29, MED31, MED8, MED9,
MEF2B, MEGF8, MEGF9, MEIS1, MEN1, MEPCE, MERTK, METAP1, METRN, METTL13, METTL15, METTL22, METTL23, METTL25, METTL25B, METTL26, METTL4, METTL5, METTL6, METTL9, MEX3A, MEX3B, MEX3D, MFAP3, MFN2,
MFSD1, MFSD11, MFSD12, MFSD8, MGAT2, MGAT4B, MGAT5, MGAT5B, MGLL, MGME1, MGRN1, MGST1, MIA2, MIA3, MIB1, MIB2, MICAL3, MICALL2, MICOS13, MICU1, MID1IP1, MIDN, MIEF2, MIER1, MIF4GD,
MIGA1, MIIP, MIMS1, MINDY4, MIOS, MIPOL1, MIS18BP1, MISFA, MITD1, MITF, MKLN1, MKNK2, MKRN1, MKRN2, MKRN3, MKS1, MLEC, MLF1, MLH1, MLLT1, MLX, MLXIP, MLXIPL, MMAB, MMACHC,
MMP11, MMP15, MMUT, MNS1, MNT, MOB3A, MOCOS, MOCS3, MOGAT1, MOK, MON1B, MORC2, MORC3, MORF4L1, MORN1, MORN2, MORN3, MORN4, MORN5, MOSPD1, MOSPD2, MOV10, MPC1, MPC2, MPHOSPH10,
MPHOSPH6, MPHOSPH9, MPI, MPIG6B, MPND, MPP3, MPST, MPV17, MPV17L2, MRGBP, MRM1, MRM2, MRM3, MROH1, MROH6, MROH8, MRPL10, MRPL11, MRPL12, MRPL14, MRPL17, MRPL18, MRPL19, MRPL2, MRPL20,
MRPL21, MRPL24, MRPL27, MRPL3, MRPL30, MRPL32, MRPL33, MRPL34, MRPL36, MRPL4, MRPL40, MRPL43, MRPL44, MRPL46, MRPL49, MRPL50, MRPL54, MRPL55, MRPL9, MRPS10, MRPS11, MRPS12, MRPS14, MRPS15, MRPS16,
MRPS17, MRPS18A, MRPS18C, MRPS2, MRPS23, MRPS24, MRPS25, MRPS26, MRPS27, MRPS28, MRPS31, MRPS33, MRPS34, MRPS7, MRRF, MRS2, MRTO4, MSANTD4, MSH5, MSL2, MSL3, MSMO1, MST1, MSX1, MTA2,
MTARC2, MTCH1, MTERF1, MTERF3, MTERF4, MTF1, MTF2, MTFP1, MTFR2, MTG1, MTG2, MTHFD1L, MTHFR, MTIF2, MTM1, MTMR10, MTMR12, MTMR14, MTMR4, MTMR8, MTMR9, MTO1, MTOR, MTPN, MTR

Transcription factor: SREBF1 (sterol regulatory element binding transcription factor 1)
